positive regulation of blood microparticle formation (GO:2000334)
Homo sapiens, miEAA, GO Annotations indirect mature

microRNAs (10):
hsa-miR-187-3p, hsa-miR-143-3p, hsa-miR-34a-5p, hsa-miR-130a-3p, hsa-miR-17-5p, hsa-miR-452-5p, hsa-miR-203a-3p, hsa-miR-19a-3p, hsa-miR-125b-5p, hsa-miR-24-3p
